Organism: Homo sapiens
Source: KEA3, The Kinase Library library
Content: substrates predicted from peptide-array kinase motifs

Predicted substrates (675):
A2M, AATF, ABCA2, ABCC4, ABT1, ACACA, ACBD5, ADCY9, AKAP12, ALDOA, ALKBH5, ALPK3, ANAPC5, ANK2, ANKHD1, ANKS3, ANLN, ANTXR1, APBA1, AQR, ARHGAP29, ARHGAP9, ARHGEF26, ARID4A, ARID4B,
ATAD1, ATG2A, ATG2B, ATG9A, ATN1, ATP10A, ATRX, BAZ1A, BAZ1B, BAZ2B, BBX, BCL10, BCLAF1, BIRC6, BLOC1S3, BNC2, BOD1L1, BOP1, BORCS8-MEF2B, BPTF, BRCA1, BRF1, BRIP1, BRMS1, BSN,
BZW1, BZW2, C3, CADPS2, CALML5, CAMSAP3, CARMIL1, CASC3, CAST, CASZ1, CAVIN1, CAVIN3, CAVIN4, CBL, CBX1, CC2D1A, CCAR1, CCDC77, CCDC8, CCDC97, CCNH, CDC25B, CDC37, CDYL, CEBPZ,
CEP162, CEP72, CERS2, CERS5, CERS6, CETN2, CFTR, CHD1, CHD2, CHD4, CHD8, CHD9, CHGB, CHL1, CHM, CHRDL2, CHRM2, CIBAR1, CIC, CIRSR, CKMT2, CLASP1, CLASP2, CLGN, CLIC1,
CLN3, CLNS1A, CLPX, COIL, COPB1, CPD, CPSF2, CPSF3, CRAMP1, CREB1, CREBBP, CRYBG1, CSTF3, CTDP1, CTR9, CTU2, DCAF5, DCAF8, DDX10, DDX21, DDX41, DDX46, DDX47, DEK, DENND2B,
DHX16, DHX57, DIS3L2, DLGAP1, DLGAP4, DMWD, DMXL1, DNAJB2, DNAJC1, DNAJC2, DNAJC21, DNTTIP2, DOP1B, DPY19L3, DSG2, DYNC1LI2, DYNC2I1, EAPP, EEF1B2, EFCAB6, EHD2, EIF1AD, EIF2AK4, EIF2B5, EIF2S2,
EIF3B, EIF3C, EIF3CL, EIF4G1, EIF4G2, EIF4G3, EIF5, EIF5B, ENAH, ENOX2, ENTR1, EP400, EPC2, EPS15, ERBB2, ERBIN, ERCC6, ERCC6L, ERCC6L2, ERICH4, ESF1, EXO1, EZR, F5, FAM13A,
FAM161A, FAM174C, FAM177A1, FAM234B, FANCD2, FANCM, FBLN2, FBXO46, FRA10AC1, FSD2, FTO, FYB1, G3BP1, G3BP2, GAK, GCFC2, GCOM1, GEMIN5, GGNBP2, GIGYF2, GIT1, GNL2, GOLGB1, GOLIM4, GON4L,
GPALPP1, GPAM, GPATCH11, GSE1, GTF2F1, GTF2I, GTPBP1, GTPBP4, HAUS7, HDAC1, HDAC2, HDAC6, HDLBP, HELLS, HERC2, HIRIP3, HIVEP1, HMBOX1, HMGA1, HMGN3, HMOX2, HMX3, HNF1A, HNF1B, HP1BP3,
HPS5, HRC, HS1BP3, HSP90B1, HSPA5, HSPH1, HTATSF1, HYOU1, IFI16, IGF2R, IKBKB, IL16, ILF2, ILF3, INF2, INO80, IP6K2, IPO8, IRAG1, IRS4, ISY1, ITGA2, ITGA9, ITPRID2, IWS1,
JRKL, KAT6A, KCNMB4, KDM1A, KDM2A, KDM4C, KDM5A, KIAA1671, KIF1B, KIF26A, KIR3DL1, KLHDC4, KMT2B, KRI1, KTN1, LARP1, LARP7, LAT2, LCP2, LEO1, LIG1, LIMA1, LIN37, LMBRD1, LOC102724159,
LRCH4, LRRC8D, LTV1, M6PR, MAGED4, MAGED4B, MAP1A, MAP1B, MAP3K4, MAP7D3, MAPK11, MAPKBP1, MARCHF7, MATR3, MCCC1, MCM10, MCM2, MCM3, MDC1, MDM2, MDN1, MECP2, MEF2B, MFAP1, MGA,
MICALL2, MIER1, MIS18BP1, MLLT1, MLPH, MNMIP1, MON1A, MRE11, MRPL1, MRTO4, MSH6, MSL3, MTRES1, MYBBP1A, MYBL2, MYBPC1, MYH10, MYH11, MYH6, MYH7, MYLK, MYO10, MYOM1, MYOM2, MZF1,
NAA10, NACA, NACA2, NAP1L1, NASP, NBAS, NCAPD2, NCOR1, NDUFA10, NEB, NEFL, NEK1, NEK3, NEMF, NES, NFKBIA, NIPBL, NKAPD1, NOA1, NOL10, NOL8, NOLC1, NOM1, NOP2, NOP56,
NOTCH2, NPAS1, NPHP1, NPM1, NPM3, NRBP2, NRCAM, NRDC, NUCKS1, NUCLEOLIN, OCLN, OPHN1, OSBPL10, OSTF1, OTUD4, OXSR1, PABPC1L2A, PABPC1L2B, PACC1, PACS1, PACSIN3, PAF1, PAGR1, PAM, PAPOLA,
PATJ, PAXBP1, PBRM1, PCLO, PCM1, PCNP, PCYT1A, PDAP1, PDCL, PDS5B, PELP1, PES1, PEX19, PGRMC2, PHF14, PHIP, PHLDB2, PIK3R1, PJA1, PJA2, PKD2, PLCE1, PLCH1, PLCL1, PLCL2,
PLEKHG6, PLEKHH3, PNISR, PNMA2, POLR1F, POLR2E, POLR2M, POLR3G, POLR3GL, POP5, PPFIBP1, PPIP5K2, PPP1R1B, PPP1R7, PPP4R3A, PPP4R3B, PRDM4, PRKAA1, PRKAR2A, PRMT6, PRP4K, PRPF3, PRPF38A, PRPF40A, PRPF40B,
PRRC2A, PRRC2B, PSEN1, PSEN2, PSIP1, PSMA3, PSMD2, PTGES3, PTK2, PTPN23, PURB, PUS7, PWP1, PWP2, QSER1, RABGAP1, RABGAP1L, RAD9A, RANBP3, RAPH1, RB1CC1, RBBP6, RBM25, RBM33, RBPJ,
RCAN3, RCOR1, RCOR2, RCOR3, RECK, REEP2, REEP3, RELA, RERE, RET, RETREG2, RETREG3, RIC8A, RILP, RIN2, RIOK2, RIOK3, RIPK1, RMDN3, RNF113A, RNF213, RNF4, RNF7, RPL22L1, RPLP0,
RPLP1, RPLP2, RPRD2, RPS18, RPS6KB2, RREB1, RRP1B, RSF1, RTN2, RUBCN, RUNDC1, SAFB, SAFB2, SAP30BP, SARNP, SAXO6, SBF1, SCAF11, SCAF8, SCD5, SCRIB, SEC63, SECISBP2L, SEL1L, SENP2,
SENP6, SEPTIN9, SERBP1, SET, SETD1A, SETD1B, SF3A1, SF3A3, SFN, SGTA, SH3PXD2A, SH3PXD2B, SHTN1, SKA3, SLC18A1, SLC35F6, SLC4A1AP, SLC4A2, SLC6A15, SLC7A6OS, SLC9A5, SLC9A7, SLF2, SMARCA2, SMARCA4,
SMARCAD1, SMARCC1, SMC4, SMTNL2, SNAPC4, SNAPC5, SNUPN, SNX1, SNX19, SP100, SPAG1, SPECC1L, SPEN, SPIRE1, SPON1, SRCAP, SRRM1, SRRT, SSB, SSH1, SSRP1, SSX1, SSX2, SSX2B, SSX3,
SSX7, STIL, STIMATE, STIMATE-MUSTN1, STK3, STK39, STK4, STRN4, STX16, STX17, SUDS3, SUPT6H, SURF6, SVIL, SYAP1, SYNE2, SZT2, TACC1, TADA3, TANK, TAOK3, TATDN2, TAX1BP1, TBC1D2B, TCOF1,
TFIP11, TGIF1, TGS1, THAP12, TJP1, TJP2, TJP3, TMEM51, TMPO, TMX1, TMX4, TNRC18, TOP2A, TOP2B, TOR1AIP1, TP53BP1, TP53I13, TPMT, TRIM33, TRIM36, TRIP12, TRMT112, TRMT13, TSC1, TSR1,
TTC4, TTF1, TTN, TUBB1, TUBB3, TVP23B, TVP23C, TYSND1, U2SURP, UBE2O, UBR4, UBR5, UBTF, USO1, USP10, USP14, USP15, USP16, USP20, USP34, USP39, USP42, UTP18, UTRN, UVSSA,
VAMP4, VAMP8, VAT1L, VCAN, VCP, VHL, VPS13A, VRK3, VTN, WAPL, WASF2, WASHC2A, WASHC2C, WBP11, WDHD1, WDR43, WDR44, WDR75, WNK2, WRNIP1, WWC2, XPC, XPO4, XPR1, XRCC1,
XRCC4, XRCC6, XRN1, YJU2, YLPM1, ZBTB1, ZBTB2, ZBTB3, ZC3H8, ZCRB1, ZDBF2, ZEB1, ZEB2, ZFAND3, ZFC3H1, ZMYM2, ZNF121, ZNF185, ZNF511, ZNF511-PRAP1, ZNF574, ZNF652, ZNF704, ZNF777, ZRANB2

Kinase: ALK2 (activin A receptor type 1)
